Organism: Drosophila melanogaster
Source: FlyBase gene groups

Members (8):
- dgt3 (dim gamma-tubulin 3)
- dgt2 (dim gamma-tubulin 2)
- dgt5 (dim gamma-tubulin 5)
- msd1 (mitotic spindle density 1)
- wac
- msd5 (mitotic spindle density 5)
- dgt6 (dim gamma-tubulin 6)
- dgt4 (dim gamma-tubulin 4)

Gene group: Augmin complex (AUG)
Identifier: FBgg0001940
